FACTOR V AND FACTOR VIII, COMBINED DEFICIENCY OF
Homo sapiens, Enrichr library DisGeNET

Set type: genes associated with a disease
Resource: https://www.disgenet.org

Genes (9):
- LMAN1 (lectin, mannose binding 1)
- SERPINA5 (serpin family A member 5)
- MCFD2 (multiple coagulation factor deficiency 2, ER cargo receptor complex subunit)
- RPGR (retinitis pigmentosa GTPase regulator)
- COX8A (cytochrome c oxidase subunit 8A)
- CRX (cone-rod homeobox)
- F5 (coagulation factor V)
- F8 (coagulation factor VIII)
- PRH2 (proline rich protein HaeIII subfamily 2)
